# MACROD2-IT1

Organism: Homo sapiens
Source: Enrichr library lncHUB lncRNA Co-Expression
Set type: genes whose expression correlates most with the named gene across public RNA-seq samples
Resource: https://amp.pharm.mssm.edu/lnchub/

Genes (100):
AAK1, ADAM20, ADAM32, ANKRD61, APLF, APOOL, ARL13A, BRWD1, BRWD3, CCDC122, CCDC144A, CCDC7, CD200R1L, DGKH, DIAPH2, DIP2C-AS1, DNAH14, FRK, FSIP2, GCNT7, GDAP2, GLIPR1L1, GPCPD1, GPR52, GPR82,
HAPSTR1, INO80D, INTS6, KCNRG, KDM7A, KRABD5, LCOR, LDHAL6B, LIN7C, MAK, MBD5, MTMR8, MTRNR2L4, N4BP2L2, NEBL, NFAT5, OCLM, OR10A2, OR10A5, OR1B1, OR1J1, OR2AG1, OR6A2, PBOV1, PHC3,
PLCB4, PLEKHA3, POU5F2, PROX2, PRSS48, PUS7L, RBM41, RC3H1, RLIM, SCML1, SHPRH, SLC60A2, SLC9C1, SLX4IP, SPATA12, SPIN2A, SPMIP2, SUGT1, TAB3, TAS2R13, TAS2R19, TAS2R3, TAS2R30, TAS2R31, TAS2R4,
TAS2R50, TRIM13, TYW5, UBE3D, UBN2, USF3, USP45, VMA21, WDR74, XIAP, ZNF124, ZNF283, ZNF417, ZNF460, ZNF518A, ZNF674, ZNF678, ZNF717, ZNF724, ZNF782, ZNF81, ZNF841, ZNF852, ZNF891, ZNF91
